Relations of Homo sapiens CFAP74 in curated interaction databases, through Pathway Commons

CFAP74 interacts with APEX1 (BioGRID) [PMID 26186194, 33961781]; C20orf96 (IntAct/BioGRID) [PMID 28514442]; DDX39A (BioGRID) [PMID 32393512]; ENTREP3 (BioGRID) [PMID 26186194]; HTR1E (IntAct/BioGRID) [PMID 26186194, 28514442]; KATNIP (IntAct) [PMID 26714646]; MANF (IntAct/BioGRID) [PMID 30021884]; MAPT (IntAct) [PMID 26402096]; SCNN1D (IntAct/BioGRID) [PMID 28514442]; STT3B (IntAct/BioGRID) [PMID 30021884].